# Adenomatous Polyposis Coli

Organism: Homo sapiens
Source: miEAA, miRWalk Diseases mature

microRNAs (2):
hsa-miR-135a-5p hsa-miR-135b-5p
